GO term: negative regulation of transmission of nerve impulse
Species: Gallus gallus
Database: Gene Ontology annotations
Description: Any process that stops, prevents, or reduces the frequency, rate or extent of transmission of a nerve impulse, the sequential electrochemical polarization and depolarization that travels across the membrane of a neuron in response to stimulation.
Identifier: GO:0051970
Synonyms: down regulation of transmission of nerve impulse; down-regulation of transmission of nerve impulse; downregulation of transmission of nerve impulse; negative regulation of conduction of nerve impulse
Parent terms: is a negative regulation of cell communication; is a negative regulation of nervous system process; is a regulation of transmission of nerve impulse
Regulates: negatively regulates transmission of nerve impulse
Child terms with annotated genes: negative regulation of neuronal action potential (1)
Aspect: biological process
Evidence codes: IEA electronic annotation

Genes annotated directly (1):
- GLRA1 (glycine receptor alpha 1): involved in, IEA

Further genes annotated to more specific terms (1):
NPY2R
